# Common variable immunodeficiency ORPHA:1572

Organism: Homo sapiens
Source: Enrichr library Orphanet Augmented 2021
Set type: genes associated with a disease
Resource: http://www.orphadata.org/

Genes (110):
- TRAF3IP3 (TRAF3 interacting protein 3)
- ZAP70 (zeta chain of T cell receptor associated protein kinase 70)
- GPR174 (G protein-coupled receptor 174)
- IGHM (immunoglobulin heavy constant mu)
- RASAL3 (RAS protein activator like 3)
- FCRL3 (Fc receptor like 3)
- ITGAL (integrin subunit alpha L)
- GRAP (GRB2 related adaptor protein)
- LILRB1 (leukocyte immunoglobulin like receptor B1)
- PLEK (pleckstrin)
- CD52 (CD52 molecule)
- PIK3R5 (phosphoinositide-3-kinase regulatory subunit 5)
- AKNA (AT-hook transcription factor)
- CD81 (CD81 molecule)
- FCMR (Fc mu receptor)
- PTPRCAP (protein tyrosine phosphatase receptor type C associated protein)
- HCG4P11 (HLA complex group 4 pseudogene 11)
- SLAMF6 (SLAM family member 6)
- CYTH4 (cytohesin 4)
- IGHD (immunoglobulin heavy constant delta)
- FGR (FGR proto-oncogene, Src family tyrosine kinase)
- MS4A1 (membrane spanning 4-domains A1)
- TBX21 (T-box transcription factor 21)
- STAP1 (signal transducing adaptor family member 1)
- CD79B (CD79b molecule)
- LILRA4 (leukocyte immunoglobulin like receptor A4)
- CD3E (CD3 epsilon subunit of T-cell receptor complex)
- ICOS (inducible T cell costimulator)
- IGLL5 (immunoglobulin lambda like polypeptide 5)
- NKG7 (natural killer cell granule protein 7)
- SASH3 (SAM and SH3 domain containing 3)
- RASSF5 (Ras association domain family member 5)
- ARHGAP45 (Rho GTPase activating protein 45)
- TAGAP (T cell activation RhoGTPase activating protein)
- PDCD1 (programmed cell death 1)
- SP140 (SP140 nuclear body protein)
- CXCR3 (C-X-C motif chemokine receptor 3)
- FERMT3 (FERM domain containing kindlin 3)
- SLAMF1 (signaling lymphocytic activation molecule family member 1)
- SIT1 (signaling threshold regulating transmembrane adaptor 1)
- IL2RB (interleukin 2 receptor subunit beta)
- TBC1D10C (TBC1 domain family member 10C)
- NFKB1 (nuclear factor kappa B subunit 1)
- GPR132 (G protein-coupled receptor 132)
- IGKC (immunoglobulin kappa constant)
- ARHGAP9 (Rho GTPase activating protein 9)
- CEACAM21 (CEA cell adhesion molecule 21)
- ACAP1 (ArfGAP with coiled-coil, ankyrin repeat and PH domains 1)
- P2RY8 (P2Y receptor family member 8)
- CLEC17A (C-type lectin domain containing 17A)
- IL10RA (interleukin 10 receptor subunit alpha)
- TCL1A (TCL1 family AKT coactivator A)
- LY86 (lymphocyte antigen 86)
- LY9 (lymphocyte antigen 9)
- CR2 (complement C3d receptor 2)
- TNFSF12 (TNF superfamily member 12)
- SNX20 (sorting nexin 20)
- GPSM3 (G protein signaling modulator 3)
- CD19 (CD19 molecule)
- BTLA (B and T lymphocyte associated)
- LTB (lymphotoxin beta)
- BLK (BLK proto-oncogene, Src family tyrosine kinase)
- WAS (WASP actin nucleation promoting factor)
- ITGB7 (integrin subunit beta 7)
- NCF4 (neutrophil cytosolic factor 4)
- PRF1 (perforin 1)
- CD27 (CD27 molecule)
- S1PR4 (sphingosine-1-phosphate receptor 4)
- NCF1 (neutrophil cytosolic factor 1)
- IRF4 (interferon regulatory factor 4)
- ADAM8 (ADAM metallopeptidase domain 8)
- TNFRSF13C (TNF receptor superfamily member 13C)
- CLECL1 (C-type lectin like 1)
- SLAMF7 (SLAM family member 7)
- CORO1A (coronin 1A)
- CCR7 (C-C motif chemokine receptor 7)
- NCR3 (natural cytotoxicity triggering receptor 3)
- CD53 (CD53 molecule)
- LTA (lymphotoxin alpha)
- CD79A (CD79a molecule)
- TMC8 (transmembrane channel like 8)
- MYO1G (myosin IG)
- EVI2B (ecotropic viral integration site 2B)
- MAP4K1 (mitogen-activated protein kinase kinase kinase kinase 1)
- TNFRSF13B (TNF receptor superfamily member 13B)
- P2RY10 (P2Y receptor family member 10)
- PRKCD (protein kinase C delta)
- IL2RG (interleukin 2 receptor subunit gamma)
- CCL4 (C-C motif chemokine ligand 4)
- FCER2 (Fc epsilon receptor II)
- ICAM3 (intercellular adhesion molecule 3)
- CCDC88B (coiled-coil and HOOK domain protein 88B)
- FMNL1 (formin like 1)
- LSP1 (lymphocyte specific protein 1)
- IL16 (interleukin 16)
- VNN2 (vanin 2)
- NFKB2 (nuclear factor kappa B subunit 2)
- CD48 (CD48 molecule)
- SELL (selectin L)
- JAML (junction adhesion molecule like)
- SEPTIN1 (septin 1)
- ARHGAP30 (Rho GTPase activating protein 30)
- CXorf65 (chromosome X open reading frame 65)
- NAPSB (napsin B aspartic peptidase (pseudogene))
- JAK3 (Janus kinase 3)
- CD37 (CD37 molecule)
- NCF1B (neutrophil cytosolic factor 1B (pseudogene))
- CYTIP (cytohesin 1 interacting protein)
- TRAC (T cell receptor alpha constant)
- NCF1C (neutrophil cytosolic factor 1C (pseudogene))
